# oxidoreductase activity, acting on the CH-NH group of donors, NAD or NADP as acceptor

Organism: Gallus gallus
Source: Gene Ontology annotations
Aspect: molecular function
Evidence codes: IEA electronic annotation

Catalysis of an oxidation-reduction (redox) reaction in which a CH-NH group acts as a hydrogen or electron donor and reduces NAD or NADP.

Genes annotated directly (1):
- ALDH4A1 (aldehyde dehydrogenase 4 family member A1): enables, IEA

Further genes annotated to more specific terms (12):
MTHFD1, PYCR1, MTHFD2L, DHFR, CRYM, MTHFD1L, AASS, MTHFD2, PYCR3, QDPR, MTHFR, ALDH1L2

Identifier: GO:0016646
Parent terms: is a oxidoreductase activity, acting on the CH-NH group of donors
Child terms with annotated genes: dihydrofolate reductase activity (1); 6,7-dihydropteridine reductase activity (1); methylenetetrahydrofolate dehydrogenase (NAD+) activity (1); methylenetetrahydrofolate dehydrogenase (NADP+) activity (4); methylenetetrahydrofolate reductase [NAD(P)H] activity (1); pyrroline-5-carboxylate reductase activity (2); saccharopine dehydrogenase activity (1); formyltetrahydrofolate dehydrogenase activity (1); delta1-piperideine-2-carboxylate reductase activity (1); thiomorpholine-carboxylate dehydrogenase activity (1); pyrroline-2-carboxylate reductase activity (1)
